GeDiPNet 2023
Organism: Homo sapiens
Source: Enrichr
Each entry lists genes associated with a disease.

## Pharyngeal Neoplasms
Genes: TRIM5, ADH1B, HLA-DQB1, LAMC3, ADH7

## Spinal Cord Neoplasms
Genes: RELA, ZFTA, SMARCB1, NF2, NF1, FLI1, LZTR1

## Age-Related Macular Degeneration
Genes: ARMS2, CST3, CX3CR1, ERCC6, HTRA1, C2, FBLN5, CFB

## Prolinuria
Genes: SLC36A2, ALDH4A1, SLC6A19, PRODH, SLC6A20, OPLAH

## Mucosa-associated Lymphoma
Genes: FOXP1, BCL10, IGH, BIRC3, MALT1

## Partial Paralysis Vocal Cords
Genes: SLC5A7, MFN2, TRPV4, MATR3, GDAP1, LONP1

## Spondylolysis
Genes: CTSK, FLNA, FLNB, PIEZO2, AGA, RUNX2

## Spondylometaphyseal Dysplasia
Genes: DDR2, KIF5A, DSTYK, RTN2, PPM1N, HSPD1, ZFYVE26, CFAP410

## Beckwith-Wiedemann Syndrome
Genes: CDKN1C, KCNQ1, KCNQ1OT1, NSD1, IGF2, H19-ICR, H19

## Spontaneous Pneumothorax
Genes: FLCN, COL3A1, DNAH11, FBN1, TGFBR2

## Q Fever
Genes: LSS, HMGCR, FLOT1, DHCR24, LDLR

## Oral Cavity Carcinoma
Genes: CASP8, PIK3CA, PTEN, TNFRSF10B, ING1

## Cerebral Saccular Aneurysm
Genes: COL3A1, THSD1, ANGPTL6, ENG, TGFBR3

## Hereditary Renal Carcinoma
Genes: FLCN, OGG1, RNF139, FHIT, DIRC3, HSPBAP1, SLC49A4

## Striatonigral Degeneration
Genes: IL4I1, VAC14, COQ2, MT-ATP6, VAC14-AS1, NUP62, ADAR

## Urinary Tract Cancer
Genes: WWOX, SULT1A1, OGG1, CCND1, FHIT, ATR, VEGFA, TP53

## Compensated Hypothyroidism
Genes: KCNJ10, TG, FOXI1, NKX2-1, SLC26A4

## Uveoretinal Coloboma
Genes: SLBP, ACTB, ALDH7A1, SALL2, ACTG1, PAX6, LAMB1

## Absent Vas Deferens
Genes: AR, ADGRG2, HNF4A, HNF1B, CFTR

## Atrial Isomerism
Genes: LEFTY2, GDF1, CRIPTO, ACVR2B, MMP21

## Subungual Hyperkeratosis
Genes: MBTPS2, KRT17, TRPV3, CARD14, SLURP1

## Macular Degeneration
Genes: BBS10, AFG3L2, TUBB6, ABCA4, CNGA3, PRPH2, DYRK1A, FBN2

## Supranuclear Ophthalmoplegia
Genes: ATXN3, ATXN2, GBA1, ATXN7, ATXN1

## Toxic Shock Syndrome
Genes: C5AR1, HLA-DRA, TNF, GC, NOS2, AQP1

## MOHR-TRANEBJAERG SYNDROME
Genes: TBP, TIMM8A, KIAA0586, TMEM67, CEP290, LRRCC1, TMEM231

## Cholestatic Liver Disease
Genes: NOTCH2, VMA22, HADHA, VPS33B, SHPK, VIPAS39, DHCR7, NEUROG3

## Zollinger-Ellison Syndrome
Genes: CDKN2C, CDKN1B, DAXX, CDKN1A, CDKN2B, ATRX, PIEZO2, MEN1

## Teratoma
Genes: STK11, KIT, SETBP1, CTNNB1, BCL10, FGFR3

## Short-Limb Dwarfism
Genes: XRCC4, NSMCE2, FLNB, LBR, GDF5

## Synechiae
Genes: MIR204, ATOH7, FOXE3, FOXC1, CYP1B1, PAX6, OVOL2, PITX2

## Synovial Sarcoma
Genes: SS18, VIM, BCL2, SHCBP1, SSX1, SSX2

## Isolated Growth Hormone Deficiency
Genes: GHRHR, POU1F1, CSHL1, RNPC3, GH1

## Elbow Ankylosis
Genes: PTDSS1, NOG, WNT7A, FGFR1, GDF5, MUSK, FGFR2

## Systemic Mastocytosis
Genes: ASXL1, KIT, SRSF2, HMOX1, RUNX1, TET2, CBL

## T-cell Leukemia
Genes: LMO2, LMO1, PTPN2, NOTCH1, STAT3

## Intracranial Vasospasm
Genes: S100A1, S100A6, S100A4, PLAT, S100B

## Cerebral Vasospasm
Genes: S100A1, S100A6, S100A4, PLAT, S100B

## Polymorphous Corneal Dystrophy
Genes: ZEB1, COL8A2, OVOL2, GRHL2, VSX1

## Benign Neoplasm Of Esophagus
Genes: WWOX, DCC, LZTS1, RNF6, EGFR, TGFBR2

## Testicular Adrenal Rest Tumor
Genes: MC2R, NNT, TXNRD2, STAR, MRAP

